Organism: Mus musculus
Source: TFLink, small-scale evidence

Targets (13):
- Cdh1 (cadherin 1): inferred by curator [TRRUST]; PMID 29087512, 17297467
- Foxa2 (forkhead box A2): inferred by curator [TRED]; PMID 17202159
- Foxm1 (forkhead box M1): inferred by curator [TRRUST]; PMID 29087512, 12183437
- Has2 (hyaluronan synthase 2): inferred by curator [TRRUST]; PMID 29087512, 23313125
- Myf5 (myogenic factor 5): inferred by curator [TRED]; PMID 17202159
- Nectin2 (nectin cell adhesion molecule 2): inferred by curator [TRRUST]; PMID 11983699, 29087512
- Nhlh1 (nescient helix loop helix 1): inferred by curator [TRRUST]; PMID 29087512, 18231642
- Nkx2-9 (NK2 homeobox 9): inferred by curator [TRED]; PMID 17202159
- Pdgfra (platelet derived growth factor receptor, alpha polypeptide): inferred by curator [TRRUST]; PMID 29087512, 24886827
- Ptch1 (patched 1): chromatin immunoprecipitation assay, inferred by curator [GTRD, TRED]; PMID 27924024, 17202159
- Runx2 (runt related transcription factor 2): inferred by curator [TRRUST]; PMID 29087512, 23383321
- Runx3 (runt related transcription factor 3): inferred by curator [TRRUST]; PMID 29087512, 23383321
- Shh (sonic hedgehog signaling molecule): inferred by curator [TRED]; PMID 17202159

Transcription factor: Gli1 (GLI-Kruppel family member GLI1)
